GO term: positive regulation of protein localization to plasma membrane
Species: Bos taurus
Database: Gene Ontology annotations
Description: Any process that activates or increases the frequency, rate or extent of protein localization to plasma membrane.
Identifier: GO:1903078
Synonyms: positive regulation of protein localisation in plasma membrane; positive regulation of protein localization in plasma membrane; up regulation of protein localisation in plasma membrane; up regulation of protein localization in plasma membrane; up regulation of protein localization to plasma membrane; up-regulation of protein localisation in plasma membrane
Parent terms: is a regulation of protein localization to plasma membrane; is a positive regulation of protein localization to cell periphery; is a positive regulation of protein localization to membrane
Regulates: positively regulates protein localization to plasma membrane
Child terms with annotated genes: positive regulation of Golgi to plasma membrane protein transport (5); positive regulation of endosome to plasma membrane protein transport (1)
Aspect: biological process
Evidence codes: IBA biological aspect of ancestor; IEA electronic annotation; IMP mutant phenotype; ISS sequence or structural similarity

Genes annotated directly (9):
- PIK3R1 (phosphoinositide-3-kinase regulatory subunit 1): involved in, IMP PMID:8052599
- ITGA3 (integrin subunit alpha 3): involved in, ISS
- CLIP3 (CAP-Gly domain containing linker protein 3): involved in, ISS; IEA
- CIB1 (calcium and integrin binding 1): involved in, IBA; IEA
- STAC3 (SH3 and cysteine rich domain 3): involved in, IBA; IEA
- STAC (SH3 and cysteine rich domain): involved in, IEA; ISS; IBA
- PKP1 (plakophilin 1): involved in, ISS
- ITGB1 (integrin subunit beta 1): involved in, ISS
- DSG1 (desmoglein 1): involved in, IEA; ISS

Genes annotated directly: involved in, IEA (24):
WNK3, PRKACA, PRKCI, PGRMC1, ARHGEF16, LRP1, STX3, KIF5B, NKD2, STAC2, AGR2, PDPK1, SPTBN1, DPP10, EGFR, PLS1, GPER1, ARF6, EPHA3, ZDHHC5, RAMP3, ATP2B4, AKAP5, AKT1

Further genes annotated to more specific terms (5):
- CNST (consortin, connexin sorting protein)
- RACK1 (receptor for activated C kinase 1)
- CLN3 (CLN3 lysosomal/endosomal transmembrane protein, battenin)
- ACSL3 (acyl-CoA synthetase long chain family member 3)
- ATP2C1 (ATPase secretory pathway Ca2+ transporting 1)
